Gene list: AGR2
Species: Homo sapiens
Database: Harmonizome dataset Pathway Commons Protein-Protein Interactions
Description: anterior gradient 2.  (NCBI Entrez Gene Database, 10551)
Link: http://www.ncbi.nlm.nih.gov/gene/10551
Set type: interacting protein
Association: protein-protein associations from low-throughput or high-throughput protein-protein interaction data
Measurement: association by data aggregation

Genes (383):
EFHD2 FANCD2 ACTN4 ATP6V1B2 DCTN2 DDX47 LAMP1 SUPT16H PYGB ACTA2 GPN1 COG1 ITGA6 RAB7A IGKC DNM2 ITGB4 SGTA SNX2 NTPCR PPP2R1A SEPTIN2 CUL2 NT5C3B FLNA
PFKFB2 EXOC3 ITGAV TXN2 UBXN1 TPM3 MED31 COPS3 COPS7A COPS4 NONO WASHC4 ITGA3 PLEC TRIM28 PARP12 DYNC1H1 LAP3 SPTAN1 MINPP1 CAPZB PFKP ITGB1 PDXK PTGDS
VPS51 SERPINF1 IQGAP3 MUC2 TOMM70 CLIC1 G6PD PDIA3 COPS2 RAPGEFL1 SDCBP PFKM RAB5C CLTC ARRB1 TP53I3 VAMP8 NADSYN1 ANXA6 KLC4 PTPRH PLEK2 DES ENO1 UBA1
CYFIP1 ACSS2 ZER1 ACTG1 COPS8 CRMP1 XPOT NEDD4 ECPAS RPS16 SERPINB6 MX1 COPB2 CKAP4 LPCAT2 CLTA ANXA2 UBQLN1 VAC14 PLA2G4A TFRC NDRG1 ACTG2 SLC7A1 SRP72
PMS2 COPS7B DNAAF5 MUC13 SLC2A14 ASS1 CUL3 NCKAP1 MVB12A HSD17B3 GAPDH COPS5 BABAM2 EZR COG4 FBXO32 GLMN MYO1B GDI1 DSTN STAT1 CTSB LYPD3 RAC1 POU5F1
GPA33 LGALS4 MYL6 LDHA FCHO2 ANXA11 ADD1 STAT3 RPS5 AP2B1 IPO5 PHGDH PIP4K2C RAB12 MYH14 COPZ1 SEPTIN7 PLCD3 GSTP1 ASAH1 DTYMK NCF4 PRKCA ARHGAP1 PDCD10
CDC42 STAP2 AKT1 AP2A2 MAP2K6 CSTA RAB6A CAMK2G ACTN1 SRP14 ACER3 ESYT1 CBS BZW1 RRAS EXOC4 PITPNB RAB11A PHACTR4 SEC23A MYO6 FCGBP CSE1L CKB CAPN5
EIF2A TLN1 IL20RA SERPINB1 ST13P4 FIG4 BRD7 RAB10 ATP1B3 ACACA PCNA COPG1 PLCB3 PPIB ANXA1 MAPK3 EHD1 CST4 DAG1 KNTC1 IQGAP1 TOMM34 EIF3M EPB41L2 UBQLN2
CAND1 TAGLN2 CAPG CD44 RAB1A AP1B1 PDCD6 AIMP1 CTNNA1 ARFGEF2 COPB1 ALDOA RPS2 STRN3 AIFM1 HLA-A RAC2 ELP6 CD9 NOS2 MYH11 PLS1 NDFIP2 RACK1 SEPTIN9
ARF1 ARAF HMGB1 PPIA APP COPS6 OXSR1 CES2 PTGES2 LTN1 KIF5B PLIN3 FLNB MYO1A CDCP1 ACTB XPO5 BAG6 MYH9 MYL12A COASY RAB15 ZW10 TRIM23 TTC39B
BZW2 MSN CAPZA1 CASP3 FNTB XPO7 SLC1A5 FANCI SET MAPRE1 ARHGDIB ITGA2 CAPZA2 PRDX1 COPA GET3 SCP2 RCC2 SLC2A3 STARD10 IGF2BP2 RSU1 RAD23B GABARAP ANPEP
PLPP2 COPG2 TNPO1 POM121 CAB39L ATP4A CUTA TKFC PTP4A2 ILF3 MAPK8 PRKDC SEC61A1 COBLL1 RAB11B PRPS2 UNC45A EPB41L1 APRT MYO1C AP3S1 SLC2A1 PTTG1IP LASP1 VPS35
FUBP1 MYO1E UBQLN4 RRBP1 SRP68 IWS1 EEF1G OSBP COG6 ATP6V1H ARCN1 MCAM IPO4 ATP1A1 DRG1 RAB14 CCDC90B XPO1 SLC25A11 SPTBN1 UBE2O SQSTM1 MYL6B PTER CUL4A
SELENBP1 MOGS ELMO1 ABCC3 MYL12B CFL1 TPRG1L MIF MLH1 PKM VSNL1 KRAS NDUFS8 MYO1F ABHD16A HUWE1 GNE PFKL KPNB1 SYNGR2 PIP WDR11 SERBP1 CD63 C11orf58
NAP1L1 RAN PCBP1 CCDC22 TAGLN ITGB5 TPT1 BPNT1 TMPO IQGAP2 EEF2 MAP7 FLNC OLA1 EPCAM ARHGEF10L TALDO1 CLTCL1 RAB5B SMG1 ANXA7 PAICS ALYREF TMSB4X RHOB
PARVA NPM1 ACO2 SLC25A23 RDX MROH1 ACSL4 FASN
